Organism: Mus musculus
Source: Alliance of Genome Resources curated wild-type expression
Aspect: anatomical structure

Genes expressed here (57):
- 0610005C13Rik (RIKEN cDNA 0610005C13 gene): (TS28, RNA in situ) PMID:21386911; (TS28, RNA in situ)
- Acaa1b (acetyl-Coenzyme A acyltransferase 1B): (TS28, RNA in situ) PMID:21386911; (TS28, RNA in situ)
- Ace (angiotensin I converting enzyme): (TS28, RNA in situ)
- Acsm1 (acyl-CoA synthetase medium-chain family member 1): (TS28, RNA in situ); (TS28, RNA in situ) PMID:21386911
- Afm (afamin): (TS28, RNA in situ)
- Aldh1l1 (aldehyde dehydrogenase 1 family, member L1): (TS28, RNA in situ); (TS28, RNA in situ) PMID:21386911
- Apom (apolipoprotein M): (TS28, RNA in situ); (TS28, RNA in situ) PMID:21386911
- Aqp1 (aquaporin 1): (TS28, immunohistochemistry) PMID:18618131; (TS28, immunohistochemistry); 1 more
- Bdh2 (3-hydroxybutyrate dehydrogenase, type 2): (TS28, RNA in situ); (TS28, RNA in situ) PMID:21386911
- Ca4 (carbonic anhydrase 4): (TS28, RNA in situ)
- Cgref1 (cell growth regulator with EF hand domain 1): (TS28, RNA in situ); (TS28, RNA in situ) PMID:21386911
- Cryl1 (crystallin, lambda 1): (TS28, RNA in situ) PMID:21386911; (TS28, RNA in situ)
- Dlst (dihydrolipoamide S-succinyltransferase): (TS28, RNA in situ)
- Fbp1 (fructose bisphosphatase 1): (TS28, immunohistochemistry) PMID:22990596; (TS28, RNA in situ); 1 more
- Fbp2 (fructose bisphosphatase 2): (TS28, immunohistochemistry) PMID:22990596
- Fmo2 (flavin containing monooxygenase 2): (TS28, RNA in situ); (TS28, RNA in situ) PMID:21386911
- Fxyd2 (FXYD domain-containing ion transport regulator 2): (TS28, RNA in situ)
- Gcnt1 (glucosaminyl (N-acetyl) transferase 1, core 2): (TS28, RNA in situ)
- Gk (glycerol kinase): (TS28, RNA in situ) PMID:21386911; (TS28, RNA in situ)
- Gpd1 (glycerol-3-phosphate dehydrogenase 1 (soluble)): (TS28, RNA in situ) PMID:21386911; (TS28, RNA in situ)
- Gsn (gelsolin): (TS28, immunohistochemistry) PMID:9819354
- Hdc (histidine decarboxylase): (TS28, RNA in situ) PMID:21386911; (TS28, RNA in situ)
- Hsd3b5 (hydroxy-delta-5-steroid dehydrogenase, 3 beta- and steroid delta-isomerase 5): (TS28, RNA in situ)
- Lig1 (ligase I, DNA, ATP-dependent): (TS28, RNA in situ)
- Lrp2 (low density lipoprotein receptor-related protein 2): (TS28, RNA in situ)
- Mmrn1 (multimerin 1): (TS28, RNA in situ)
- Nat8f1 (N-acetyltransferase 8 (GCN5-related) family member 1): (TS28, RNA in situ); (TS28, RNA in situ) PMID:21386911
- Ndel1 (nudE neurodevelopment protein 1 like 1): (TS28, RNA in situ)
- Nr1h4 (nuclear receptor subfamily 1, group H, member 4): (TS28, RNA in situ)
- Por (cytochrome p450 oxidoreductase): (TS28, RNA in situ)
- Prodh2 (proline dehydrogenase (oxidase) 2): (TS28, RNA in situ) PMID:21386911
- Pter (phosphotriesterase related): (TS28, RNA in situ) PMID:21386911; (TS28, RNA in situ)
- Ptpn12 (protein tyrosine phosphatase, non-receptor type 12): (TS28, immunohistochemistry) PMID:11832424
- Slc12a8 (solute carrier family 12 (potassium/chloride transporters), member 8): (TS28, RNA in situ)
- Slc13a1 (solute carrier family 13 (sodium/sulfate symporters), member 1): (TS28, RNA in situ)
- Slc13a3 (solute carrier family 13 (sodium-dependent dicarboxylate transporter), member 3): (TS28, RNA in situ)
- Slc17a3 (solute carrier family 17 (sodium phosphate), member 3): (TS28, RNA in situ)
- Slc18a1 (solute carrier family 18 (vesicular monoamine), member 1): (TS28, RNA in situ); (TS28, RNA in situ) PMID:21386911
- Slc22a12 (solute carrier family 22 (organic anion/cation transporter), member 12): (TS28, RNA in situ)
- Slc22a2 (solute carrier family 22 (organic cation transporter), member 2): (TS28, RNA in situ)
- Slc22a6 (solute carrier family 22 (organic anion transporter), member 6): (TS28, RNA in situ); (TS28, RNA in situ) PMID:21386911
- Slc27a2 (solute carrier family 27 (fatty acid transporter), member 2): (TS28, RNA in situ); (TS28, RNA in situ) PMID:21386911
- Slc34a1 (solute carrier family 34 (sodium phosphate), member 1): (TS28, RNA in situ)
- Slc3a1 (solute carrier family 3, member 1): (TS28, RNA in situ) PMID:21386911; (TS28, RNA in situ)
- Slc47a1 (solute carrier family 47, member 1): (TS28, RNA in situ)
- Slc5a2 (solute carrier family 5 (sodium/glucose cotransporter), member 2): (TS28, RNA in situ)
- Slc60a2a (solute carrier family 60 member 2A): (TS28, RNA in situ)
- Slc6a13 (solute carrier family 6 (neurotransmitter transporter, GABA), member 13): (TS28, RNA in situ); (TS28, RNA in situ) PMID:21386911
- Slc6a20b (solute carrier family 6 (neurotransmitter transporter), member 20B): (TS28, RNA in situ); (TS28, RNA in situ) PMID:21386911
- Sord (sorbitol dehydrogenase): (TS28, RNA in situ) PMID:21386911; (TS28, RNA in situ)
- Spp2 (secreted phosphoprotein 2): (TS28, RNA in situ) PMID:21386911; (TS28, RNA in situ)
- Tcn2 (transcobalamin 2): (TS28, RNA in situ) PMID:21386911; (TS28, RNA in situ)
- Tmt1b (thiol methyltransferase 1B): (TS28, RNA in situ); (TS28, RNA in situ) PMID:21386911
- Tnnc1 (troponin C, cardiac/slow skeletal): (TS28, RNA in situ)
- Ttr (transthyretin): (TS28, RNA in situ)
- Ugt2b37 (UDP glucuronosyltransferase 2 family, polypeptide B37): (TS28, RNA in situ) PMID:21386911; (TS28, RNA in situ)
- Vill (villin-like): (TS28, RNA in situ)

Structure: segment 2 of proximal tubule
Identifier: EMAPA:29659
Parent terms: part of renal proximal convoluted tubule
